GO0045721 negative regulation of gluconeogenesis
Homo sapiens, miEAA, miRWalk GO mature

microRNAs (6):
- hsa-let-7a-5p
- hsa-miR-192-5p
- hsa-miR-215-5p
- hsa-miR-28-5p
- hsa-miR-32-5p
- hsa-miR-335-5p
